Disease: microcephaly 30, primary, autosomal recessive
Species: Homo sapiens
Database: GenCC gene-disease validity submissions
Identifier: MONDO:0859342

Genes (1):
- BUB1 (BUB1 mitotic checkpoint serine/threonine kinase): limited (autosomal recessive, Ambry Genetics); limited (unknown, Labcorp Genetics (formerly Invitae)) PMID:35044816; moderate (autosomal recessive, G2P) PMID:35044816; moderate (autosomal recessive, PanelApp Australia) PMID:19117986 PMID:19772675
